ANDROSTENEDIONE
Homo sapiens, Probes & Drugs

Targets (17):
- AKR1C3 (aldo-keto reductase family 1 member C3): substrate, inducer
- ALDH1A1 (aldehyde dehydrogenase 1 family member A1): biochemical pActivity 7.9
- AR (androgen receptor): agonist; biochemical pActivity 6.54
- CYP19A1 (cytochrome P450 family 19 subfamily A member 1): inhibitor; biochemical pActivity 6.99
- HSD17B1 (hydroxysteroid 17-beta dehydrogenase 1): inducer
- HSD17B10 (hydroxysteroid 17-beta dehydrogenase 10): biochemical pActivity 4.6
- HSD17B3 (hydroxysteroid 17-beta dehydrogenase 3): biochemical pActivity 6.77; cellular pActivity 6.19
- HSD3B1 (hydroxy-delta-5-steroid dehydrogenase, 3 beta- and steroid delta-isomerase 1): positive allosteric modulator
- LMNA (lamin A/C): biochemical pActivity 5.0
- MAPK1 (mitogen-activated protein kinase 1): biochemical pActivity 4.4
- NPSR1 (neuropeptide S receptor 1): biochemical pActivity 6.6
- PMP22 (peripheral myelin protein 22): biochemical pActivity 4.07
- RORC (RAR related orphan receptor C): biochemical pActivity 5.0
- SERPINA6 (serpin family A member 6): biochemical pActivity 5.76
- SHBG (sex hormone binding globulin): biochemical pActivity 7.46
- SMN1 (survival of motor neuron 1, telomeric): biochemical pActivity 5.5
- SNCA (synuclein alpha): biochemical pActivity 4.07
